benign hypertensive renal disease
Caenorhabditis elegans, Alliance of Genome Resources disease annotations

Identifier: DOID:11520
Synonyms: hypertensive renal disease, benign, without mention of renal failure
Parent terms: is a renal hypertension
Evidence codes: IEA electronic annotation

Associated genes (1):
- Y105C5A.24 (Protein kinase domain-containing protein): marker via orthology, IEA based on MAP3K7 (Hsa)
